Retinoid metabolism and transport
Homo sapiens, miEAA, miRPathDB Reactome mature

microRNAs (4):
- hsa-miR-190a-5p
- hsa-miR-325
- hsa-miR-548b-3p
- hsa-miR-628-3p
